# PYROXD1

Organism: Homo sapiens
Source: miEAA, miRTarBase mature

microRNAs (8):
- hsa-miR-30e-3p
- hsa-miR-6733-3p
- hsa-miR-30d-3p
- hsa-miR-4302
- hsa-miR-30a-3p
- hsa-miR-4276
- hsa-miR-4775
- hsa-miR-590-3p
